MP_ABNORMAL_ASTROCYTE_MORPHOLOGY
Mus musculus, MSigDB 2026.2.Mm, Mammalian Phenotype Ontology

any structural anomaly of the large neuroglial (macroglial) cells in the central nervous system - the largest and most numerous neuroglial cells in the brain and spinal cord; astrocytes are irregularly shaped with many long processes, including those with 'end feet' which form the glial (limiting) membrane and directly and indirectly contribute to the blood-brain barrier; astrocytes regulate the extracellular ionic and chemical environment, and 'reactive astrocytes' (along with microglia) respond to injury

Exact source: MP:0002182

Members (166):
2310039L15Rik, 2310061I04Rik, Abcd1, Abcd2, Acp2, Adar, Adgrg1, Afg3l2, Aga, Aldh4a1, Alg13, Als2, Anxa11, Ap5z1, App, Arsa, Arsg, Asah1, Aspa, Aspm, Ass1, Atp13a2, Atp1a3, Atp2b1, Atr,
Atrn, Atxn3, Atxn7, Braf, Cacna1g, Cadm1, Canx, Cav1, Cbs, Cd81, Cers1, Clcn3, Clcn7, Cln3, Cln6, Cntf, Cntnap2, Col4a1, Coq9, Cp, Dnai1, Dner, Drd2, Ebi3, Eif2b4,
Eif2b5, Epg5, Ercc2, Ercc6, Ercc8, Esr2, Fa2h, Fig4, Folh1, Foxj1, Fshr, Fuca1, Galc, Gatad2b, Gba1, Gfap, Gjc2, Gls, Gnptab, Gns, Grn, Hacl1, Hax1, Hepacam, Hfe,
Hgsnat, Hprt1, Hsd17b4, Hsf1, Htra2, Htt, Id4, Il6, Il6st, Impg2, Ins2, Iqsec2, Kcna1, Kcnq3, Ldlr, Lif, Lifr, Ltn1, Lyst, Map2k1, Mapt, Marveld1, Matr3, Mdga2, Mfsd8,
Mgat5b, Mgrn1, Mir592, Mlc1, Mrpl3, Mt3, Ndrg2, Ndufs4, Nfe2l2, Nhlrc1, Npc1, Ntrk2, Parl, Pcdha9, Pdcd6ip, Pdgfb, Pea15a, Phf21b, Pi4k2a, Plp1, Pou3f2, Ppt1, Prelp, Prkab1, Prnp,
Psap, Pten, Ptpn6, Rs1, Rsph9, Scarb2, Scyl1, Serpine2, Sim1, Slc19a3, Slc25a46, Slc33a1, Slc4a3, Slc9a6, Smpd3, Snca, Snta1, Sod1, Spg11, Spi1, Sumf1, Taco1, Tardbp, Tbc1d7, Thap11,
Tk2, Tlr2, Trappc9, Trib2, Trim47, Tspan2, Tubb4a, Vac14, Vegfa, Vim, Vps35, Vps54, Wdr45, Wwox, Zfp106, Zfyve26
